Transcription factor: FOXD4L5 (forkhead box D4 like 5)
Species: Homo sapiens
Database: ChEA3 tissue library, prostate
Content: genes co-expressed with the factor in samples of this tissue

Co-expressed genes (300):
ROCK1P1, RP11-432M8.5, AC105342.1, RP11-574M7.1, SPATA31D3, AC009299.4, RP11-348M3.2, SLC4A1APP2, AC010731.4, RP11-626K17.5, OR4G1P, VN1R7P, REXO1L1P, USP17L20, RNASE9, GOLGA8EP, EFCAB8, LOXHD1, PCSK5, RP11-313E19.1, MRGPRX1, DDX3P3, VN2R1P, RP11-536C10.3, GOLGA8F,
GABRA6, SNX19P1, CCT6P4, PGM5P2, RP11-794P6.2, TCP10L3, RP11-216M21.4, USP17L18, NLRP14, ACTR3BP2, RP11-986E7.2, KIR2DL4, OR5A1, NLRP9P1, OR6W1P, SPINK9, RP11-313I2.13, WDR87, PABPC1P6, CCDC90B, DRD3, IZUMO3, TBC1D28, MGAT4D, HAUS6P2,
TOPAZ1, GLDCP1, PPP1R26P5, CFAP61, ABCC13, RP13-157F18.2, XRCC2, OR4D10, FAM197Y2, SH2D4B, BP-21201H5.1, OR5BB1P, NUTF2P8, SLC9A4, KLF8P1, AL354828.2, GOLGA6L22, OR10T1P, TCP10L2, NUP58P1, MAB21L3, SPATA31E2P, OR5AR1, DNM1P31, USP17L11,
TMEM182, FMO10P, FERRY3, RP11-483E23.2, STK3, ADGRE3, HHLA2, HCN1, NLRP8, KLF18, OR10T2, SRD5A1, TBC1D3P3, MED14P1, OR4C7P, USP17L6P, NME7, DNTTIP2, EFCAB3, RP11-47I22.4, GXYLT1P2, OR11H5P, IGSF1, ATP10B, OR4L1,
SRRM4, HERC2P4, LAMB4, LDHAL6CP, GARIN3, SHISA9, VN1R28P, CCDC150, RP11-313J2.1, PRNT, ACBD7, ZNF471, PRR20C, RP11-638L3.4, CICP1, RP1-76C18.1, CMSS1, UGT8, PACRGL, UBQLN1P1, PIEZO1P2, TOGARAM2, RP3-437C15.2, IGKV2-23, OR4K8P,
RDH16, ZNF230, LRTM3, MGAT4C, OR4K14, NYX, OR4F1P, RP11-326L9.2, SPATA31D5P, RP11-25D10.2, MCF2L2, TNR, RP11-153I24.5, PPP1R26P2, OR9M1P, GABRR3, AC092646.1, CTD-3006G17.2, GABRA2, GRIN2B, CIBAR2, REXO1L6P, KIAA2012, CDY1, CDC27P3,
CNBD2, FAM228B, USP17L9P, RP11-506B6.5, OR7A17, IGHVII-30-43, PABPC1P12, TPD52L3, AC009541.1, NPAP1P6, ADAMTSL3, LRRTM4, SPATA31D2P, AC110926.4, AADACL2, EPPIN, HTR4, LRRC55, ANKRD36BP2, RBPJP6, MRPS5, TSPY3, RP11-15D14.1, ZNF962P, ZNF726,
OR12D2, MAST1, OR4A14P, ELOC, OR2M2, MTCO1P6, AP002962.1, OTOG, OR4F17, IYD, HTN1, SPC25, PRAMEF33, ICE2P2, FAM197Y3, CALN1, SAGE4P, RP11-749H20.3, RAX, GOLGA2P9, CDC27P1, TBC1D8B, OR10C1, XKR9, ZC3H11D,
RP11-89A16.1, TMCO5A, ASMT, ZNF716, SCGB3A2, AC008132.13, ANKRD30B, OR10U1P, MTFMT, RP11-104C4.2, RP11-153M7.3, ALOX15P2, BLOC1S6, CYP2A13, ARHGAP22, FTO, MC2R, KIAA1328, OR4K15, MYT1L, OR7E94P, PARP15, ZNF492, POU2AF1, TBC1D32,
CYSLTR1, SERPINA13P, TRIM40, NLRP13, NEUROD4, DCC, CSMD3, MBL2, PCDH15, MYLK3, KCNV1, SVOPL, RP11-618M23.1, SPATA33, RASL10B, USH2A, TRIM51, RP5-1000K24.2, EIF4E, ZNF490, ETFB, CCDC122, DCDC1, VWA3B, DEFB128,
IGHVIII-13-1, MIPOL1, RHO, ZDHHC22, OR4A18P, ONECUT1, C11orf87, RNFT2, KRTAP15-1, L2HGDH, OR5L2, KCNH5, MTCYBP20, PPIAL4G, CCNT2P1, OR5AS1, SULT1B1, OR4A45P, SYT14P1, FBXO15, REDIC1, TMEM45A, UGT3A1, KRT77, CDH8,
ZNF479, HACD3, CDH18, C10orf90, DNAH3, FRG2LP, RP11-313I2.5, ASB3, SCD5, EGFEM1P, CAPS2, EYS, ZNF556, CA5A, MED9, FAM149B1P1, PRAMEF18, DNAJA1P1, GOLGA6A, AC116050.1, CTD-2022H16.1, PIWIL3, SPTLC3, RPGRIP1L, ABHD12B
